# TIMM17B

Organism: Homo sapiens
Source: miEAA, NPInter mature

microRNAs (35):
- hsa-miR-302b-3p
- hsa-miR-3183
- hsa-miR-378c
- hsa-miR-34c-3p
- hsa-miR-3192-5p
- hsa-miR-34a-3p
- hsa-miR-302c-3p
- hsa-miR-1915-3p
- hsa-miR-302e
- hsa-miR-181c-3p
- hsa-miR-302a-3p
- hsa-miR-302d-3p
- hsa-miR-378b
- hsa-miR-4500
- hsa-miR-449a
- hsa-miR-562
- hsa-miR-520d-3p
- hsa-miR-379-3p
- hsa-miR-3162-5p
- hsa-miR-520a-3p
- hsa-miR-520e-3p
- hsa-miR-149-3p
- hsa-miR-518c-3p
- hsa-miR-3194-5p
- hsa-miR-4292
- hsa-miR-4290
- hsa-miR-449b-3p
- hsa-miR-98-5p
- hsa-miR-516b-3p
- hsa-miR-422a
- hsa-miR-505-3p
- hsa-miR-378a-3p
- hsa-miR-4458
- hsa-miR-2116-3p
- hsa-miR-373-3p
